Organism: Mus musculus
Source: miEAA, GO Annotations indirect mature

microRNAs (30):
mmu-miR-10a-5p, mmu-miR-10b-5p, mmu-miR-126a-5p, mmu-miR-129-1-3p, mmu-miR-129-2-3p, mmu-miR-190a-5p, mmu-miR-1927, mmu-miR-24-3p, mmu-miR-28a-5p, mmu-miR-3097-3p, mmu-miR-3098-3p, mmu-miR-30e-5p, mmu-miR-3103-3p, mmu-miR-339-5p, mmu-miR-3470b, mmu-miR-3473c, mmu-miR-3473d, mmu-miR-362-5p, mmu-miR-425-5p, mmu-miR-505-3p, mmu-miR-509-5p, mmu-miR-544-5p, mmu-miR-665-3p, mmu-miR-674-5p, mmu-miR-683,
mmu-miR-706, mmu-miR-717, mmu-miR-7b-5p, mmu-miR-804, mmu-miR-883b-5p

microRNA set: exon-exon junction complex (GO:0035145)
